Organism: Homo sapiens
Source: DSigDB
Evidence: PubChem bioassay activity

Targets (9):
- MAPT (microtubule associated protein tau): Potency 3.9811 uM; Potency 7.9433 uM
- STK33 (serine/threonine kinase 33)
- EHMT2 (euchromatic histone lysine methyltransferase 2): Potency 10.0 uM
- S1PR1 (sphingosine-1-phosphate receptor 1)
- TDP1 (tyrosyl-DNA phosphodiesterase 1): Potency 1.122 uM
- TSHR (thyroid stimulating hormone receptor): Potency 0.631 uM
- CYP3A4 (cytochrome P450 family 3 subfamily A member 4): Potency 5.0119 uM
- ALDH1A1 (aldehyde dehydrogenase 1 family member A1): Potency 2.8184 uM
- VDR (vitamin D receptor): Potency 0.8913 uM; Potency 1.9953 uM

Compound: FCCP
